GO term: oocyte nucleus localization involved in oocyte dorsal/ventral axis specification
Species: Drosophila melanogaster
Database: Gene Ontology annotations
Description: The directed movement of the nucleus to a specific location within a cell during the establishment and maintenance of the dorsal/ventral axis of the oocyte.
Identifier: GO:0051663
Synonyms: establishment and maintenance of oocyte nucleus localization during oocyte axis determination; oocyte axis determination, oocyte nucleus localization; oocyte nucleus localisation involved in oocyte dorsal/ventral axis specification; oocyte nucleus localization involved in oocyte dorsal-ventral axis specification; oocyte nucleus localization involved in oocyte dorsal/ventral axis determination; oocyte nucleus localization involved in oocyte dorsoventral axis specification
Parent terms: is a nucleus localization; part of oocyte dorsal/ventral axis specification
Child terms with annotated genes: oocyte nucleus migration involved in oocyte dorsal/ventral axis specification (7)
Aspect: biological process
Evidence codes: IMP mutant phenotype

Genes annotated directly (4):
- asun (asunder): involved in, IMP PMID:24333177
- tsu (tsunagi): involved in, IMP PMID:11691839
- cnc (cap-n-collar): involved in, IMP PMID:11518508
- mael (maelstrom): involved in, IMP PMID:9409682

Further genes annotated to more specific terms (7):
BicD, Dhc64C, egl, flw, gammaTub37C, jvl, Lis-1
